histone H3K14ac reader activity
Sus scrofa, Gene Ontology annotations

A histone reader that recognizes a histone H3 acetylated at lysine 14.

Identifier: GO:0140015
Parent terms: is a histone H3 reader activity
Aspect: molecular function
Evidence codes: IEA electronic annotation

Genes annotated directly: enables, IEA (4):
BRD2, BRD7, DPF2, ZMYND8
